Organism: Homo sapiens
Source: Harmonizome dataset ChEA Transcription Factor Targets
Set type: transcription factor
Association: target gene-transcription factor associations from low-throughput or high-throughput transcription factor functional studies
Measurement: association by data aggregation

Genes (174):
COX5A, DICER1, MPZL1, SLC7A2, EVC, OPA1, SORBS2, ADA, CDC42EP3, SMYD5, EVC2, H4C6, NRSN1, EDEM1, LGMN, TBP, HAND2, HOXA7, RAB3C, CCNG1, MEA1, SCGN, GPS2, STAB2, ZNF160,
TLL1, ERAS, GPR180, RAB37, RHBDL2, DSCR10, RPL30, UPP1, ZNF12, THOC1, ANK1, EIF4G2, NEIL2, MDGA2, BARX1, COL18A1, PCDHGB1, UBE2F, ACLY, AGAP1, TBC1D5, TRAPPC10, H4C14, CHD9, USP13,
IL4R, POT1, MDN1, CTNNBL1, XAB2, UNG, GPR160, DTNA, DCP1B, NLGN1, PIAS2, MXRA5, RAF1, HDDC3, NODAL, ABCF1, HSD17B4, EI24, SOX14, DMRT1, TES, PCM1, SMPDL3A, SORCS2, FBXO9,
GNG2, REM1, FOXN1, ANGPT4, ESX1, EPHA7, NAP1L1, RAB33A, PITX3, GABRB3, WDR1, DLC1, SIX3, FBXL3, THG1L, HPSE2, LHX9, CFP, WDR4, EMX1, RGS2, FERMT3, WDTC1, SENP1, INTS6,
TTK, ARID2, ANAPC4, CENPF, FOXC1, EDIL3, RNF34, ABTB3, CCAR1, ESD, IL20RA, ABI2, MAML1, DPP8, IGF1R, GKN1, ANO2, NR5A2, BTG2, AFF1, JARID2, NOL4, BMP4, YIPF3, NPTN,
TAF11, SPHK1, USP48, DIAPH3, EMX2, TENT5C, DACH1, COL4A1, LOX, FBN1, CILK1, ZNF516, SUFU, NAALADL2, LEMD3, NELL2, ACVR1C, CHN2, TBX15, ITGB8, PCNA, STK38L, TRIM7, TIAM1, ABHD2,
COL11A1, NTN4, CENPI, BAZ1B, CDH12, PAX6, TRIM8, RNF40, KLK2, ORC4, FOXL2, PGAM1, FRMD4A, SSPN, PRSS12, UBE2L3, LUZP4, ICE2, BMP2, HES7, MGST3, CSMD3, RP9, SLF1

Gene set: HOXD13
homeobox D13. This gene belongs to the homeobox family of genes. The homeobox genes encode a highly conserved family of transcription factors that play an important role in morphogenesis in all multicellular organisms. Mammals possess four similar homeobox gene clusters, HOXA, HOXB, HOXC and HOXD, located on different chromosomes, consisting of 9 to 11 genes arranged in tandem. This gene is one of several homeobox HOXD genes located in a cluster on chromosome 2. Deletions that remove the entire HOXD gene cluster or the 5' end of this cluster have been associated with severe limb and genital abnormalities. Mutations in this particular gene cause synpolydactyly. [provided by RefSeq, Jul 2008] (NCBI Entrez Gene Database, 3239)
Link: http://www.ncbi.nlm.nih.gov/gene/3239
